Organism: Homo sapiens
Source: ChEA3 tissue library, other lower GI
Content: genes co-expressed with the factor in samples of this tissue

Co-expressed genes (300):
HMG20B BSCL2 ATP5F1D NFIC TESK1 SPOUT1 FAM234A THOC6 HSPBP1 PI4KB ENKD1 UBXN11 BRD4 SLC2A4RG PHLDA3 POLR3H RABL6 TUBB4B SLC25A11 RPS28 ISYNA1 CDK16 EMX2 NAGLU SMARCA4
DYRK1B CARS2 CHLSN FKBP8 PELP1 SSBP3 TUBG1 SURF6 PGLS OGFOD3 FAAP20 MRPS26 UBXN6 ATAD3A CETN2 MRPL41 CUEDC1 YIPF2 B4GALT2 BSG SLC75A1 BLOC1S1 TPPP3 DPP7 TCOF1
RNF208 SRP14 BRD3 AC016739.2 BAIAP2 ATP5IF1 CISD3 RALY ANTKMT PDAP1 DEAF1 TECR GADD45GIP1 C21orf58 COX7C ID3 MGMT SEZ6L2 HNRNPUL1 MYL6B BOP1 HNRNPM CKAP4 NPDC1 NDUFA3
VPS35L SPACA9 JTB EIF2S2 CSNK2B SLC25A1 NDUFA2 ECI1 PTOV1 HSF1 DKC1 ARL8A RUVBL2 CFAP119 COPS6 CD99 PRKAR1B C20orf96 NDUFV3 MZT2B ABCF1 PET100 GNB2 ASCC2 DDX54
NDUFS5 VAMP2 TIMM44 DRG2 CHID1 TADA3 GTF2F1 DDX41 NME4 LDLRAD2 GNAS POLR2J PSMC3 C8orf82 SIL1 TMA7 INO80B ARFIP2 CTDNEP1 PPP2R1A QTGAL DNALI1 PRKCSH FKBP2 TCF25
VKORC1 ATP13A1 RAD9A LRRC46 CTD-2192J16.22 COX6B1 VARS1 NDUFS8 RBM10 TBCA ARF5 EIF3CL EDF1 HSPB1 ODAD4 METTL26 BUD23 YJU2B SSBP4 NDUFB9 RANBP3 CAPZB RNASEK-C17orf49 RMND5B ATP5MF
MIF BCAP31 MBD3 NPRL3 ZNF282 RPL38 NR1H2 RPL37 BCAT2 ZNF703 TMEM219 SRRM1 DYNC2I2 PSENEN CHMP2A RPL27A METRN RPS15 ELOB CHTF18 EIF3C MEA1 ASPSCR1 XRCC1 SNU13
RAB13 ANKRD11 DNAI1 RFX1 OCEL1 NSDHL UBE2J2 COPE DPCD SMG9 KDELR1 COA8 CIRSR POLD1 PRPF6 UQCR10 POLRMT TBL3 ARHGAP1 DPM3 CDC37 TRAPPC5 LSM12 BOLA2B XAB2
WIPI2 MRPL54 SAXO4 CDK11B ZNHIT1 UQCRQ CD63 EMC10 APOBEC3C ERGIC3 MORN2 PLD3 CCDC34 SGF29 SPPL2B MVB12A AKT1S1 NSA2 NDUFC1 ZNF511 RSPH9 NDUFA13 SSR4 COQ4 ABHD14A
CIAO3 CIMIP2C NUDC CLPTM1L RIIAD1 SLC35H1 IMPDH1 POLR2I PPDPF MAPK9 E4F1 SPA17 PQBP1 MAP1S SYF2 VPS28 PHKG1 DYNLRB1 JMJD8 MCRS1 DHPS SULT2B1 NELFE ERP29 ANKRD54
OST4 RAB4B ALG3 ATP5MC2 NUDT17 C11orf98 CD276 TEKT2 NAA38 PTRH1 SHARPIN TOMM40 TAF6 LHPP STRA13 PWWP2B NSUN5P2 MAN1B1 BEX3 SRM CENPB MZT2A SOX12 RANBP1 KRTCAP2
DNMT1 TIMM17B HMGN3 SF3B4 TRMT112 PIAS4 ZNF787 TIPE1 EIF4E2 ZMYND10 MRPS12 IFT140 CST3 LRWD1 CUTA CDH7 RPL36 ESS2 RHPN1 PIGQ PHPT1 CHAF1A CLTA TMEM258 CREB3L1

Transcription factor: ZNF579 (zinc finger protein 579)
